Organism: Bos taurus
Source: Gene Ontology annotations
Aspect: molecular function
Evidence codes: IEA electronic annotation

Genes annotated directly (3):
- POLR3B (RNA polymerase III subunit B): enables, IEA
- POLR1B (RNA polymerase I subunit B): enables, IEA
- POLR2B (RNA polymerase II subunit B): enables, IEA

GO term: ribonucleoside binding
Binding to a ribonucleoside, a compound consisting of a purine or pyrimidine nitrogenous base linked to ribose.
Identifier: GO:0032549
Parent terms: is a nucleoside binding
